Organism: Homo sapiens
Source: Enrichr library DisGeNET
Set type: genes associated with a disease
Resource: https://www.disgenet.org

Genes (15):
CDKN2A CDX2 CLDN3 CLDN4 EGF ERBB2 ESR1 FSHR KRT20 LIAT1 PADI4 SHBG SMAD4 SPINK1 TP53

Gene set: Cystadenocarcinoma, Mucinous
